Disease: enterocele
Species: Homo sapiens
Database: Alliance of Genome Resources disease annotations
Description: A prolapse of female genital organ that is characterized by the descent of a peritoneal sac containing small bowel into the rectovagnial space causing a bulge in the posterior vaginal wall.
Identifier: DOID:1283
Synonyms: hernia; hernias
Parent terms: is a prolapse of female genital organ; is a rectal disease; is a Anatomical Pathological Conditions
Child terms with annotated genes: meningocele (4); Encephalocele (10); Abdominal Hernia (7); Diaphragmatic Hernia (54)
Evidence codes: IAGP association of genotype and phenotype; IEA electronic annotation

Associated genes (9):
- ALDH18A1 (aldehyde dehydrogenase 18 family member A1): implicated, IAGP PMID:26320891
- COL1A1 (collagen type I alpha 1 chain): implicated via orthology, IEA based on Col1a1 (Rno)
- COL3A1 (collagen type III alpha 1 chain): implicated via orthology, IEA based on Col3a1 (Rno)
- MYOD1 (myogenic differentiation 1): marker via orthology, IEA based on Myod1 (Rno)
- NKX2-1 (NK2 homeobox 1): marker via orthology, IEA based on Nkx2-1 (Rno)
- NOS3 (nitric oxide synthase 3): marker via orthology, IEA based on Nos3 (Rno)
- PAX3 (paired box 3): marker via orthology, IEA based on Pax3 (Rno)
- RXRA (retinoid X receptor alpha): marker via orthology, IEA based on Rxra (Rno)
- TGFB1 (transforming growth factor beta 1): marker via orthology, IEA based on Tgfb1 (Rno)

Further genes annotated to more specific terms (72):
ELN, LRP2, VEGFA, IGFBP5, CEP290, HTR2A, KIF14, ADD1, YRDC, SFTPB, WT1, PLS3, AGTR2, ACE, MKS1, NUP133, TNF, TPRKB, MYRF, GON7, TMEM67, GATA4, RPGRIP1L, CC2D2A, KIF7,
IGF1R, TMEM216, WDR4, SLIT2, SCNN1A, FREM1, ALDH1A2, IGF2, LAGE3, NDST1, LCN2, PTGIR, IGF1, NOTCH3, LRP1, ZBTB16, PITX2, PTGER1, CBL, NR2F2, TMEM107, KIT, SLC6A4, BMP4, ALX4,
IGFBP3, HMGN2, GATA6, NUP107, ATP7A, SLIT3, SFTPA2, VANGL1, EP300, SOX7, SFTPA1, MSX2, NOS2, DLL3, WDR73, TP53RK, SOD2, SCNN1B, SOD1, PDGFRA, OSGEP, ZFPM2
